chr15 89162848 89185537
Mus musculus, miEAA, miRBase Cluster precursor

microRNAs (2):
- mmu-mir-6958
- mmu-mir-7118
